Organism: Homo sapiens
Source: miEAA, GO Annotations indirect mature

microRNAs (1465):
hsa-let-7a-2-3p, hsa-let-7a-3p, hsa-let-7a-5p, hsa-let-7b-3p, hsa-let-7b-5p, hsa-let-7c-3p, hsa-let-7c-5p, hsa-let-7d-5p, hsa-let-7e-5p, hsa-let-7f-1-3p, hsa-let-7f-2-3p, hsa-let-7f-5p, hsa-let-7g-3p, hsa-let-7g-5p, hsa-let-7i-5p, hsa-miR-1-3p, hsa-miR-100-5p, hsa-miR-101-3p, hsa-miR-103a-3p, hsa-miR-105-5p, hsa-miR-106a-3p, hsa-miR-106a-5p, hsa-miR-106b-5p, hsa-miR-107, hsa-miR-10a-5p,
hsa-miR-10b-5p, hsa-miR-1178-5p, hsa-miR-1179, hsa-miR-1180-3p, hsa-miR-1180-5p, hsa-miR-1182, hsa-miR-1183, hsa-miR-1184, hsa-miR-1185-1-3p, hsa-miR-1185-2-3p, hsa-miR-1193, hsa-miR-1199-3p, hsa-miR-1200, hsa-miR-1202, hsa-miR-1205, hsa-miR-1207-5p, hsa-miR-122-3p, hsa-miR-122-5p, hsa-miR-1225-3p, hsa-miR-1226-5p, hsa-miR-1227-3p, hsa-miR-1227-5p, hsa-miR-1228-3p, hsa-miR-1228-5p, hsa-miR-122b-3p,
hsa-miR-1231, hsa-miR-1233-3p, hsa-miR-1233-5p, hsa-miR-1234-3p, hsa-miR-1236-3p, hsa-miR-1236-5p, hsa-miR-1237-3p, hsa-miR-1237-5p, hsa-miR-1238-3p, hsa-miR-124-3p, hsa-miR-1243, hsa-miR-1245b-3p, hsa-miR-1247-3p, hsa-miR-1248, hsa-miR-1249-5p, hsa-miR-1250-3p, hsa-miR-1252-3p, hsa-miR-1252-5p, hsa-miR-1253, hsa-miR-1255a, hsa-miR-1255b-5p, hsa-miR-1257, hsa-miR-125a-3p, hsa-miR-125a-5p, hsa-miR-125b-1-3p,
hsa-miR-125b-5p, hsa-miR-126-5p, hsa-miR-1262, hsa-miR-1264, hsa-miR-1266-5p, hsa-miR-127-3p, hsa-miR-127-5p, hsa-miR-1270, hsa-miR-1271-5p, hsa-miR-1272, hsa-miR-1273h-5p, hsa-miR-1275, hsa-miR-1276, hsa-miR-1277-5p, hsa-miR-1278, hsa-miR-128-1-5p, hsa-miR-128-2-5p, hsa-miR-128-3p, hsa-miR-1281, hsa-miR-1285-3p, hsa-miR-129-5p, hsa-miR-1292-5p, hsa-miR-1293, hsa-miR-1294, hsa-miR-1295b-5p,
hsa-miR-1296-3p, hsa-miR-1297, hsa-miR-1298-5p, hsa-miR-1299, hsa-miR-1301-3p, hsa-miR-1301-5p, hsa-miR-1304-3p, hsa-miR-1304-5p, hsa-miR-1305, hsa-miR-1306-5p, hsa-miR-1307-3p, hsa-miR-130a-3p, hsa-miR-130b-3p, hsa-miR-130b-5p, hsa-miR-132-3p, hsa-miR-1321, hsa-miR-1322, hsa-miR-1323, hsa-miR-1324, hsa-miR-133a-3p, hsa-miR-133b, hsa-miR-1343-3p, hsa-miR-1343-5p, hsa-miR-135a-3p, hsa-miR-136-5p,
hsa-miR-137-3p, hsa-miR-138-2-3p, hsa-miR-138-5p, hsa-miR-140-3p, hsa-miR-140-5p, hsa-miR-141-3p, hsa-miR-141-5p, hsa-miR-142-3p, hsa-miR-142-5p, hsa-miR-143-3p, hsa-miR-144-3p, hsa-miR-144-5p, hsa-miR-145-3p, hsa-miR-145-5p, hsa-miR-146a-5p, hsa-miR-1470, hsa-miR-147a, hsa-miR-148a-3p, hsa-miR-148b-3p, hsa-miR-149-3p, hsa-miR-149-5p, hsa-miR-150-3p, hsa-miR-150-5p, hsa-miR-151a-5p, hsa-miR-152-3p,
hsa-miR-153-3p, hsa-miR-153-5p, hsa-miR-155-3p, hsa-miR-155-5p, hsa-miR-1587, hsa-miR-15a-3p, hsa-miR-15a-5p, hsa-miR-15b-5p, hsa-miR-16-1-3p, hsa-miR-16-5p, hsa-miR-17-3p, hsa-miR-17-5p, hsa-miR-181a-2-3p, hsa-miR-181a-5p, hsa-miR-181b-2-3p, hsa-miR-181b-3p, hsa-miR-181b-5p, hsa-miR-181c-3p, hsa-miR-181c-5p, hsa-miR-181d-5p, hsa-miR-1827, hsa-miR-183-3p, hsa-miR-183-5p, hsa-miR-185-3p, hsa-miR-185-5p,
hsa-miR-186-3p, hsa-miR-186-5p, hsa-miR-188-3p, hsa-miR-18a-3p, hsa-miR-18a-5p, hsa-miR-18b-5p, hsa-miR-1908-5p, hsa-miR-1909-3p, hsa-miR-190a-3p, hsa-miR-191-3p, hsa-miR-191-5p, hsa-miR-1910-3p, hsa-miR-1911-3p, hsa-miR-1912-3p, hsa-miR-1913, hsa-miR-1914-3p, hsa-miR-1915-3p, hsa-miR-1915-5p, hsa-miR-192-3p, hsa-miR-192-5p, hsa-miR-193a-3p, hsa-miR-193b-3p, hsa-miR-193b-5p, hsa-miR-194-3p, hsa-miR-195-5p,
hsa-miR-196a-5p, hsa-miR-196b-5p, hsa-miR-197-3p, hsa-miR-1972, hsa-miR-1976, hsa-miR-19a-3p, hsa-miR-19a-5p, hsa-miR-19b-1-5p, hsa-miR-19b-2-5p, hsa-miR-19b-3p, hsa-miR-200a-3p, hsa-miR-200a-5p, hsa-miR-200b-3p, hsa-miR-200b-5p, hsa-miR-200c-3p, hsa-miR-200c-5p, hsa-miR-202-3p, hsa-miR-203a-3p, hsa-miR-203b-3p, hsa-miR-204-3p, hsa-miR-204-5p, hsa-miR-205-3p, hsa-miR-205-5p, hsa-miR-2052, hsa-miR-206,
hsa-miR-208a-3p, hsa-miR-208a-5p, hsa-miR-208b-3p, hsa-miR-208b-5p, hsa-miR-20a-5p, hsa-miR-20b-3p, hsa-miR-20b-5p, hsa-miR-21-3p, hsa-miR-21-5p, hsa-miR-211-5p, hsa-miR-2110, hsa-miR-2113, hsa-miR-2114-5p, hsa-miR-2116-3p, hsa-miR-212-3p, hsa-miR-212-5p, hsa-miR-214-3p, hsa-miR-214-5p, hsa-miR-215-5p, hsa-miR-216a-3p, hsa-miR-216a-5p, hsa-miR-216b-3p, hsa-miR-216b-5p, hsa-miR-218-5p, hsa-miR-219a-1-3p,
hsa-miR-219a-5p, hsa-miR-22-3p, hsa-miR-221-3p, hsa-miR-221-5p, hsa-miR-222-3p, hsa-miR-223-3p, hsa-miR-223-5p, hsa-miR-224-3p, hsa-miR-224-5p, hsa-miR-2277-5p, hsa-miR-2278, hsa-miR-2355-3p, hsa-miR-2355-5p, hsa-miR-2392, hsa-miR-23a-5p, hsa-miR-23b-5p, hsa-miR-24-3p, hsa-miR-2467-3p, hsa-miR-25-3p, hsa-miR-25-5p, hsa-miR-2681-5p, hsa-miR-2682-3p, hsa-miR-26a-1-3p, hsa-miR-26a-5p, hsa-miR-26b-5p,
hsa-miR-27a-3p, hsa-miR-27b-3p, hsa-miR-28-3p, hsa-miR-28-5p, hsa-miR-2861, hsa-miR-296-5p, hsa-miR-298, hsa-miR-299-3p, hsa-miR-29a-3p, hsa-miR-29a-5p, hsa-miR-29b-1-5p, hsa-miR-29b-2-5p, hsa-miR-29b-3p, hsa-miR-29c-3p, hsa-miR-300, hsa-miR-301a-3p, hsa-miR-301b-3p, hsa-miR-302a-3p, hsa-miR-302a-5p, hsa-miR-302b-3p, hsa-miR-302b-5p, hsa-miR-302c-3p, hsa-miR-302d-3p, hsa-miR-302d-5p, hsa-miR-302e,
hsa-miR-302f, hsa-miR-3064-3p, hsa-miR-3065-3p, hsa-miR-3065-5p, hsa-miR-3074-3p, hsa-miR-30a-3p, hsa-miR-30a-5p, hsa-miR-30b-3p, hsa-miR-30b-5p, hsa-miR-30c-1-3p, hsa-miR-30c-2-3p, hsa-miR-30c-5p, hsa-miR-30d-3p, hsa-miR-30d-5p, hsa-miR-30e-3p, hsa-miR-30e-5p, hsa-miR-31-3p, hsa-miR-31-5p, hsa-miR-3117-5p, hsa-miR-3119, hsa-miR-3120-5p, hsa-miR-3121-5p, hsa-miR-3122, hsa-miR-3125, hsa-miR-3126-5p,
hsa-miR-3127-3p, hsa-miR-3129-3p, hsa-miR-3130-5p, hsa-miR-3133, hsa-miR-3135a, hsa-miR-3136-5p, hsa-miR-3137, hsa-miR-3138, hsa-miR-3140-3p, hsa-miR-3140-5p, hsa-miR-3141, hsa-miR-3145-3p, hsa-miR-3145-5p, hsa-miR-3147, hsa-miR-3148, hsa-miR-3149, hsa-miR-3150a-3p, hsa-miR-3150b-3p, hsa-miR-3151-5p, hsa-miR-3152-3p, hsa-miR-3153, hsa-miR-3154, hsa-miR-3156-3p, hsa-miR-3157-5p, hsa-miR-3158-5p,
hsa-miR-3159, hsa-miR-3162-3p, hsa-miR-3163, hsa-miR-3165, hsa-miR-3170, hsa-miR-3171, hsa-miR-3173-3p, hsa-miR-3174, hsa-miR-3175, hsa-miR-3177-5p, hsa-miR-3178, hsa-miR-3179, hsa-miR-3180, hsa-miR-3180-3p, hsa-miR-3183, hsa-miR-3184-5p, hsa-miR-3185, hsa-miR-3186-3p, hsa-miR-3187-3p, hsa-miR-3189-5p, hsa-miR-3190-5p, hsa-miR-3191-5p, hsa-miR-3192-5p, hsa-miR-3194-3p, hsa-miR-3196,
hsa-miR-3197, hsa-miR-32-3p, hsa-miR-32-5p, hsa-miR-3202, hsa-miR-320a-3p, hsa-miR-320b, hsa-miR-320c, hsa-miR-320d, hsa-miR-323a-3p, hsa-miR-323a-5p, hsa-miR-323b-3p, hsa-miR-323b-5p, hsa-miR-324-3p, hsa-miR-324-5p, hsa-miR-326, hsa-miR-328-3p, hsa-miR-328-5p, hsa-miR-329-3p, hsa-miR-330-3p, hsa-miR-330-5p, hsa-miR-331-3p, hsa-miR-331-5p, hsa-miR-335-3p, hsa-miR-335-5p, hsa-miR-338-3p,
hsa-miR-339-5p, hsa-miR-33a-3p, hsa-miR-33a-5p, hsa-miR-340-5p, hsa-miR-342-3p, hsa-miR-342-5p, hsa-miR-345-3p, hsa-miR-345-5p, hsa-miR-346, hsa-miR-34a-3p, hsa-miR-34a-5p, hsa-miR-34b-3p, hsa-miR-34c-3p, hsa-miR-34c-5p, hsa-miR-3529-3p, hsa-miR-3529-5p, hsa-miR-3606-3p, hsa-miR-3606-5p, hsa-miR-3609, hsa-miR-361-3p, hsa-miR-361-5p, hsa-miR-3612, hsa-miR-3613-3p, hsa-miR-3614-5p, hsa-miR-3616-3p,
hsa-miR-3617-5p, hsa-miR-3619-5p, hsa-miR-362-3p, hsa-miR-3620-3p, hsa-miR-3620-5p, hsa-miR-3622a-3p, hsa-miR-3622b-3p, hsa-miR-363-3p, hsa-miR-3646, hsa-miR-3648, hsa-miR-3657, hsa-miR-3658, hsa-miR-3659, hsa-miR-365a-3p, hsa-miR-3662, hsa-miR-3663-3p, hsa-miR-3663-5p, hsa-miR-3666, hsa-miR-3667-3p, hsa-miR-367-3p, hsa-miR-3670, hsa-miR-3671, hsa-miR-3677-5p, hsa-miR-3678-3p, hsa-miR-3679-3p,
hsa-miR-3680-3p, hsa-miR-3681-3p, hsa-miR-3681-5p, hsa-miR-3686, hsa-miR-3688-5p, hsa-miR-3689a-3p, hsa-miR-3689a-5p, hsa-miR-3689b-3p, hsa-miR-3689b-5p, hsa-miR-3689c, hsa-miR-3689d, hsa-miR-3689e, hsa-miR-3689f, hsa-miR-369-3p, hsa-miR-3691-3p, hsa-miR-3691-5p, hsa-miR-3692-3p, hsa-miR-370-5p, hsa-miR-3714, hsa-miR-371a-5p, hsa-miR-371b-5p, hsa-miR-372-3p, hsa-miR-372-5p, hsa-miR-373-3p, hsa-miR-373-5p,
hsa-miR-374a-5p, hsa-miR-374b-3p, hsa-miR-374b-5p, hsa-miR-374c-3p, hsa-miR-374c-5p, hsa-miR-375-3p, hsa-miR-376a-2-5p, hsa-miR-376a-5p, hsa-miR-376b-5p, hsa-miR-376c-3p, hsa-miR-376c-5p, hsa-miR-377-3p, hsa-miR-377-5p, hsa-miR-378a-3p, hsa-miR-378a-5p, hsa-miR-378b, hsa-miR-378c, hsa-miR-378d, hsa-miR-378e, hsa-miR-378f, hsa-miR-378h, hsa-miR-378i, hsa-miR-379-3p, hsa-miR-379-5p, hsa-miR-380-5p,
hsa-miR-381-3p, hsa-miR-382-5p, hsa-miR-383-3p, hsa-miR-383-5p, hsa-miR-3907, hsa-miR-3908, hsa-miR-3909, hsa-miR-3911, hsa-miR-3912-5p, hsa-miR-3913-3p, hsa-miR-3913-5p, hsa-miR-3915, hsa-miR-3916, hsa-miR-3919, hsa-miR-3922-5p, hsa-miR-3923, hsa-miR-3924, hsa-miR-3925-3p, hsa-miR-3925-5p, hsa-miR-3926, hsa-miR-3927-3p, hsa-miR-3928-3p, hsa-miR-3929, hsa-miR-3934-5p, hsa-miR-3936,
hsa-miR-3937, hsa-miR-3940-5p, hsa-miR-3941, hsa-miR-3942-3p, hsa-miR-3943, hsa-miR-3944-5p, hsa-miR-3972, hsa-miR-3973, hsa-miR-3976, hsa-miR-409-3p, hsa-miR-410-3p, hsa-miR-410-5p, hsa-miR-421, hsa-miR-422a, hsa-miR-423-3p, hsa-miR-423-5p, hsa-miR-424-5p, hsa-miR-425-5p, hsa-miR-4251, hsa-miR-4252, hsa-miR-4255, hsa-miR-4256, hsa-miR-4257, hsa-miR-4259, hsa-miR-4260,
hsa-miR-4261, hsa-miR-4262, hsa-miR-4264, hsa-miR-4265, hsa-miR-4266, hsa-miR-4267, hsa-miR-4268, hsa-miR-4269, hsa-miR-4271, hsa-miR-4272, hsa-miR-4274, hsa-miR-4275, hsa-miR-4276, hsa-miR-4277, hsa-miR-4279, hsa-miR-4282, hsa-miR-4283, hsa-miR-4284, hsa-miR-4286, hsa-miR-4287, hsa-miR-4289, hsa-miR-429, hsa-miR-4291, hsa-miR-4292, hsa-miR-4295,
hsa-miR-4296, hsa-miR-4300, hsa-miR-4301, hsa-miR-4306, hsa-miR-4307, hsa-miR-4308, hsa-miR-4310, hsa-miR-4311, hsa-miR-4312, hsa-miR-4313, hsa-miR-4314, hsa-miR-4316, hsa-miR-4318, hsa-miR-4319, hsa-miR-432-3p, hsa-miR-432-5p, hsa-miR-4322, hsa-miR-4323, hsa-miR-4324, hsa-miR-4325, hsa-miR-4326, hsa-miR-4328, hsa-miR-433-3p, hsa-miR-433-5p, hsa-miR-4330,
hsa-miR-4418, hsa-miR-4420, hsa-miR-4421, hsa-miR-4422, hsa-miR-4423-5p, hsa-miR-4424, hsa-miR-4425, hsa-miR-4427, hsa-miR-4428, hsa-miR-4429, hsa-miR-4433a-3p, hsa-miR-4433a-5p, hsa-miR-4433b-3p, hsa-miR-4433b-5p, hsa-miR-4434, hsa-miR-4435, hsa-miR-4436a, hsa-miR-4436b-3p, hsa-miR-4437, hsa-miR-4438, hsa-miR-4439, hsa-miR-4443, hsa-miR-4445-5p, hsa-miR-4446-5p, hsa-miR-4447,
hsa-miR-4448, hsa-miR-4451, hsa-miR-4452, hsa-miR-4458, hsa-miR-4460, hsa-miR-4462, hsa-miR-4464, hsa-miR-4465, hsa-miR-4467, hsa-miR-4468, hsa-miR-4469, hsa-miR-4470, hsa-miR-4472, hsa-miR-4473, hsa-miR-4474-3p, hsa-miR-4476, hsa-miR-4477a, hsa-miR-448, hsa-miR-4480, hsa-miR-4482-5p, hsa-miR-4483, hsa-miR-4485-5p, hsa-miR-4486, hsa-miR-4488, hsa-miR-4489,
hsa-miR-4491, hsa-miR-4492, hsa-miR-4493, hsa-miR-4498, hsa-miR-449a, hsa-miR-449b-3p, hsa-miR-449b-5p, hsa-miR-4500, hsa-miR-4504, hsa-miR-4505, hsa-miR-4507, hsa-miR-4509, hsa-miR-450a-1-3p, hsa-miR-450a-2-3p, hsa-miR-450b-5p, hsa-miR-4510, hsa-miR-4511, hsa-miR-4514, hsa-miR-4516, hsa-miR-4518, hsa-miR-452-3p, hsa-miR-452-5p, hsa-miR-4520-2-3p, hsa-miR-4520-3p, hsa-miR-4524a-5p,
hsa-miR-4524b-5p, hsa-miR-4525, hsa-miR-4529-3p, hsa-miR-4530, hsa-miR-4531, hsa-miR-4533, hsa-miR-4537, hsa-miR-4539, hsa-miR-454-3p, hsa-miR-455-3p, hsa-miR-4632-5p, hsa-miR-4633-3p, hsa-miR-4635, hsa-miR-4637, hsa-miR-4638-3p, hsa-miR-4638-5p, hsa-miR-4639-3p, hsa-miR-4640-5p, hsa-miR-4643, hsa-miR-4644, hsa-miR-4645-5p, hsa-miR-4646-3p, hsa-miR-4646-5p, hsa-miR-4649-5p, hsa-miR-4650-3p,
hsa-miR-4650-5p, hsa-miR-4651, hsa-miR-4652-3p, hsa-miR-4652-5p, hsa-miR-4656, hsa-miR-4657, hsa-miR-4659a-3p, hsa-miR-4659a-5p, hsa-miR-4659b-3p, hsa-miR-4659b-5p, hsa-miR-466, hsa-miR-4660, hsa-miR-4661-3p, hsa-miR-4662a-3p, hsa-miR-4664-5p, hsa-miR-4665-5p, hsa-miR-4666a-3p, hsa-miR-4666a-5p, hsa-miR-4666b, hsa-miR-4667-3p, hsa-miR-4667-5p, hsa-miR-4668-3p, hsa-miR-4668-5p, hsa-miR-4669, hsa-miR-4671-3p,
hsa-miR-4671-5p, hsa-miR-4672, hsa-miR-4673, hsa-miR-4674, hsa-miR-4675, hsa-miR-4676-3p, hsa-miR-4677-3p, hsa-miR-4678, hsa-miR-4679, hsa-miR-4681, hsa-miR-4682, hsa-miR-4683, hsa-miR-4684-5p, hsa-miR-4685-3p, hsa-miR-4686, hsa-miR-4688, hsa-miR-4690-3p, hsa-miR-4690-5p, hsa-miR-4691-3p, hsa-miR-4691-5p, hsa-miR-4692, hsa-miR-4693-3p, hsa-miR-4693-5p, hsa-miR-4694-3p, hsa-miR-4694-5p,
hsa-miR-4695-5p, hsa-miR-4696, hsa-miR-4697-3p, hsa-miR-4697-5p, hsa-miR-4698, hsa-miR-4699-3p, hsa-miR-4700-5p, hsa-miR-4701-3p, hsa-miR-4701-5p, hsa-miR-4704-3p, hsa-miR-4707-3p, hsa-miR-4707-5p, hsa-miR-4708-3p, hsa-miR-4708-5p, hsa-miR-4709-3p, hsa-miR-4709-5p, hsa-miR-4711-3p, hsa-miR-4711-5p, hsa-miR-4712-5p, hsa-miR-4713-5p, hsa-miR-4715-3p, hsa-miR-4715-5p, hsa-miR-4716-3p, hsa-miR-4719, hsa-miR-4720-3p,
hsa-miR-4721, hsa-miR-4722-3p, hsa-miR-4722-5p, hsa-miR-4723-3p, hsa-miR-4723-5p, hsa-miR-4724-5p, hsa-miR-4725-3p, hsa-miR-4726-3p, hsa-miR-4726-5p, hsa-miR-4727-3p, hsa-miR-4728-5p, hsa-miR-4729, hsa-miR-4731-5p, hsa-miR-4732-3p, hsa-miR-4732-5p, hsa-miR-4733-3p, hsa-miR-4735-3p, hsa-miR-4735-5p, hsa-miR-4736, hsa-miR-4739, hsa-miR-4741, hsa-miR-4742-3p, hsa-miR-4742-5p, hsa-miR-4743-3p, hsa-miR-4743-5p,
hsa-miR-4744, hsa-miR-4746-3p, hsa-miR-4747-5p, hsa-miR-4748, hsa-miR-4749-3p, hsa-miR-4752, hsa-miR-4755-3p, hsa-miR-4755-5p, hsa-miR-4756-3p, hsa-miR-4756-5p, hsa-miR-4757-5p, hsa-miR-4758-3p, hsa-miR-4760-5p, hsa-miR-4761-5p, hsa-miR-4762-5p, hsa-miR-4763-3p, hsa-miR-4763-5p, hsa-miR-4764-3p, hsa-miR-4765, hsa-miR-4767, hsa-miR-4768-3p, hsa-miR-4768-5p, hsa-miR-4770, hsa-miR-4772-3p, hsa-miR-4773,
hsa-miR-4774-5p, hsa-miR-4776-3p, hsa-miR-4778-3p, hsa-miR-4779, hsa-miR-4781-3p, hsa-miR-4782-3p, hsa-miR-4782-5p, hsa-miR-4784, hsa-miR-4786-3p, hsa-miR-4786-5p, hsa-miR-4789-3p, hsa-miR-4789-5p, hsa-miR-4793-3p, hsa-miR-4793-5p, hsa-miR-4795-3p, hsa-miR-4795-5p, hsa-miR-4796-3p, hsa-miR-4797-3p, hsa-miR-4797-5p, hsa-miR-4798-5p, hsa-miR-4800-5p, hsa-miR-4802-3p, hsa-miR-4802-5p, hsa-miR-4803, hsa-miR-4804-3p,
hsa-miR-483-3p, hsa-miR-484, hsa-miR-485-5p, hsa-miR-486-3p, hsa-miR-488-3p, hsa-miR-490-3p, hsa-miR-491-3p, hsa-miR-491-5p, hsa-miR-493-5p, hsa-miR-494-3p, hsa-miR-494-5p, hsa-miR-495-5p, hsa-miR-496, hsa-miR-497-5p, hsa-miR-499a-3p, hsa-miR-499a-5p, hsa-miR-499b-3p, hsa-miR-5000-3p, hsa-miR-5001-5p, hsa-miR-5002-3p, hsa-miR-5002-5p, hsa-miR-5003-5p, hsa-miR-5006-3p, hsa-miR-5006-5p, hsa-miR-5009-3p,
hsa-miR-500a-3p, hsa-miR-500b-3p, hsa-miR-501-3p, hsa-miR-501-5p, hsa-miR-5010-3p, hsa-miR-5010-5p, hsa-miR-5011-5p, hsa-miR-502-3p, hsa-miR-502-5p, hsa-miR-503-5p, hsa-miR-504-5p, hsa-miR-505-3p, hsa-miR-505-5p, hsa-miR-506-5p, hsa-miR-507, hsa-miR-508-3p, hsa-miR-508-5p, hsa-miR-5087, hsa-miR-5088-3p, hsa-miR-5089-5p, hsa-miR-509-3-5p, hsa-miR-509-3p, hsa-miR-509-5p, hsa-miR-510-5p, hsa-miR-5100,
hsa-miR-511-3p, hsa-miR-511-5p, hsa-miR-512-3p, hsa-miR-513a-3p, hsa-miR-513a-5p, hsa-miR-513b-3p, hsa-miR-513c-3p, hsa-miR-513c-5p, hsa-miR-514a-3p, hsa-miR-514b-3p, hsa-miR-514b-5p, hsa-miR-515-5p, hsa-miR-516b-5p, hsa-miR-5186, hsa-miR-5189-3p, hsa-miR-518a-5p, hsa-miR-518c-3p, hsa-miR-518c-5p, hsa-miR-5190, hsa-miR-5191, hsa-miR-5192, hsa-miR-5193, hsa-miR-5194, hsa-miR-5196-3p, hsa-miR-5196-5p,
hsa-miR-5197-3p, hsa-miR-5197-5p, hsa-miR-519a-3p, hsa-miR-519b-3p, hsa-miR-519c-3p, hsa-miR-519d-3p, hsa-miR-519d-5p, hsa-miR-519e-5p, hsa-miR-520a-3p, hsa-miR-520b-3p, hsa-miR-520c-3p, hsa-miR-520d-3p, hsa-miR-520d-5p, hsa-miR-520e-3p, hsa-miR-520f-3p, hsa-miR-520f-5p, hsa-miR-520g-3p, hsa-miR-520h, hsa-miR-522-3p, hsa-miR-524-3p, hsa-miR-524-5p, hsa-miR-525-3p, hsa-miR-526b-3p, hsa-miR-526b-5p, hsa-miR-527,
hsa-miR-532-3p, hsa-miR-532-5p, hsa-miR-539-5p, hsa-miR-541-3p, hsa-miR-541-5p, hsa-miR-542-3p, hsa-miR-543, hsa-miR-544a, hsa-miR-544b, hsa-miR-545-3p, hsa-miR-545-5p, hsa-miR-548a-3p, hsa-miR-548ac, hsa-miR-548ae-3p, hsa-miR-548ah-3p, hsa-miR-548ah-5p, hsa-miR-548aj-3p, hsa-miR-548am-3p, hsa-miR-548an, hsa-miR-548ao-3p, hsa-miR-548ao-5p, hsa-miR-548aq-3p, hsa-miR-548ar-3p, hsa-miR-548as-3p, hsa-miR-548at-3p,
hsa-miR-548at-5p, hsa-miR-548au-3p, hsa-miR-548av-3p, hsa-miR-548av-5p, hsa-miR-548ax, hsa-miR-548ay-3p, hsa-miR-548az-3p, hsa-miR-548az-5p, hsa-miR-548bb-3p, hsa-miR-548c-3p, hsa-miR-548d-3p, hsa-miR-548e-3p, hsa-miR-548f-3p, hsa-miR-548h-3p, hsa-miR-548j-3p, hsa-miR-548k, hsa-miR-548l, hsa-miR-548n, hsa-miR-548o-3p, hsa-miR-548p, hsa-miR-548s, hsa-miR-548t-5p, hsa-miR-548u, hsa-miR-548x-3p, hsa-miR-548z,
hsa-miR-550a-3p, hsa-miR-550b-2-5p, hsa-miR-552-3p, hsa-miR-552-5p, hsa-miR-554, hsa-miR-556-5p, hsa-miR-557, hsa-miR-5571-5p, hsa-miR-5572, hsa-miR-5579-5p, hsa-miR-558, hsa-miR-5580-3p, hsa-miR-5582-3p, hsa-miR-5582-5p, hsa-miR-5583-5p, hsa-miR-5584-5p, hsa-miR-5585-3p, hsa-miR-5585-5p, hsa-miR-5586-5p, hsa-miR-5587-3p, hsa-miR-5587-5p, hsa-miR-5588-3p, hsa-miR-5589-5p, hsa-miR-5590-3p, hsa-miR-5590-5p,
hsa-miR-5591-5p, hsa-miR-561-3p, hsa-miR-562, hsa-miR-563, hsa-miR-564, hsa-miR-5680, hsa-miR-5681a, hsa-miR-5682, hsa-miR-5683, hsa-miR-5685, hsa-miR-5691, hsa-miR-5692a, hsa-miR-5692b, hsa-miR-5692c, hsa-miR-5693, hsa-miR-5695, hsa-miR-5696, hsa-miR-5697, hsa-miR-5698, hsa-miR-5699-3p, hsa-miR-5699-5p, hsa-miR-5701, hsa-miR-5702, hsa-miR-5703, hsa-miR-5706,
hsa-miR-571, hsa-miR-574-5p, hsa-miR-576-3p, hsa-miR-5787, hsa-miR-579-3p, hsa-miR-580-3p, hsa-miR-582-5p, hsa-miR-583, hsa-miR-584-3p, hsa-miR-585-5p, hsa-miR-587, hsa-miR-588, hsa-miR-589-3p, hsa-miR-590-3p, hsa-miR-593-3p, hsa-miR-593-5p, hsa-miR-595, hsa-miR-601, hsa-miR-603, hsa-miR-605-3p, hsa-miR-605-5p, hsa-miR-607, hsa-miR-6072, hsa-miR-6073, hsa-miR-6074,
hsa-miR-6077, hsa-miR-6078, hsa-miR-6079, hsa-miR-608, hsa-miR-6081, hsa-miR-6083, hsa-miR-6085, hsa-miR-6086, hsa-miR-6088, hsa-miR-6089, hsa-miR-6090, hsa-miR-610, hsa-miR-612, hsa-miR-6124, hsa-miR-6126, hsa-miR-6127, hsa-miR-6128, hsa-miR-6129, hsa-miR-6130, hsa-miR-6132, hsa-miR-6133, hsa-miR-6134, hsa-miR-615-3p, hsa-miR-616-5p, hsa-miR-6165,
hsa-miR-617, hsa-miR-619-3p, hsa-miR-619-5p, hsa-miR-620, hsa-miR-622, hsa-miR-625-5p, hsa-miR-626, hsa-miR-627-3p, hsa-miR-627-5p, hsa-miR-637, hsa-miR-638, hsa-miR-641, hsa-miR-642a-3p, hsa-miR-642b-3p, hsa-miR-644a, hsa-miR-646, hsa-miR-648, hsa-miR-6499-3p, hsa-miR-6499-5p, hsa-miR-650, hsa-miR-6500-3p, hsa-miR-6500-5p, hsa-miR-6501-3p, hsa-miR-6502-3p, hsa-miR-6502-5p,
hsa-miR-6504-3p, hsa-miR-6505-3p, hsa-miR-6505-5p, hsa-miR-6506-5p, hsa-miR-6507-3p, hsa-miR-6508-5p, hsa-miR-6509-3p, hsa-miR-651-3p, hsa-miR-651-5p, hsa-miR-6511a-5p, hsa-miR-6511b-5p, hsa-miR-6512-3p, hsa-miR-6512-5p, hsa-miR-6513-5p, hsa-miR-6514-3p, hsa-miR-6515-3p, hsa-miR-6516-5p, hsa-miR-652-3p, hsa-miR-653-3p, hsa-miR-654-3p, hsa-miR-654-5p, hsa-miR-655-3p, hsa-miR-655-5p, hsa-miR-656-3p, hsa-miR-657,
hsa-miR-658, hsa-miR-660-3p, hsa-miR-661, hsa-miR-663a, hsa-miR-664a-3p, hsa-miR-664b-3p, hsa-miR-665, hsa-miR-668-3p, hsa-miR-670-3p, hsa-miR-670-5p, hsa-miR-671-3p, hsa-miR-671-5p, hsa-miR-6715a-3p, hsa-miR-6715b-3p, hsa-miR-6715b-5p, hsa-miR-6716-5p, hsa-miR-6720-3p, hsa-miR-6720-5p, hsa-miR-6721-5p, hsa-miR-6722-3p, hsa-miR-6726-5p, hsa-miR-6727-3p, hsa-miR-6729-5p, hsa-miR-6731-5p, hsa-miR-6733-5p,
hsa-miR-6734-3p, hsa-miR-6734-5p, hsa-miR-6735-3p, hsa-miR-6735-5p, hsa-miR-6736-3p, hsa-miR-6736-5p, hsa-miR-6737-5p, hsa-miR-6738-5p, hsa-miR-6739-5p, hsa-miR-6741-3p, hsa-miR-6742-3p, hsa-miR-6743-5p, hsa-miR-6744-3p, hsa-miR-6744-5p, hsa-miR-6746-5p, hsa-miR-6747-3p, hsa-miR-6747-5p, hsa-miR-6748-3p, hsa-miR-6749-3p, hsa-miR-675-5p, hsa-miR-6750-5p, hsa-miR-6751-5p, hsa-miR-6752-3p, hsa-miR-6752-5p, hsa-miR-6753-5p,
hsa-miR-6755-5p, hsa-miR-6756-3p, hsa-miR-6756-5p, hsa-miR-6757-3p, hsa-miR-6757-5p, hsa-miR-6758-3p, hsa-miR-6758-5p, hsa-miR-676-3p, hsa-miR-676-5p, hsa-miR-6760-3p, hsa-miR-6760-5p, hsa-miR-6762-5p, hsa-miR-6763-5p, hsa-miR-6764-3p, hsa-miR-6764-5p, hsa-miR-6765-3p, hsa-miR-6766-3p, hsa-miR-6766-5p, hsa-miR-6768-5p, hsa-miR-6769a-3p, hsa-miR-6769b-3p, hsa-miR-6770-5p, hsa-miR-6771-3p, hsa-miR-6771-5p, hsa-miR-6776-5p,
hsa-miR-6778-3p, hsa-miR-6778-5p, hsa-miR-6779-5p, hsa-miR-6780a-5p, hsa-miR-6780b-5p, hsa-miR-6781-3p, hsa-miR-6781-5p, hsa-miR-6783-3p, hsa-miR-6785-5p, hsa-miR-6787-5p, hsa-miR-6788-5p, hsa-miR-6790-3p, hsa-miR-6791-3p, hsa-miR-6791-5p, hsa-miR-6792-3p, hsa-miR-6793-3p, hsa-miR-6793-5p, hsa-miR-6794-3p, hsa-miR-6794-5p, hsa-miR-6795-5p, hsa-miR-6796-3p, hsa-miR-6797-5p, hsa-miR-6798-5p, hsa-miR-6799-5p, hsa-miR-6803-5p,
hsa-miR-6804-5p, hsa-miR-6805-3p, hsa-miR-6807-5p, hsa-miR-6808-3p, hsa-miR-6809-3p, hsa-miR-6809-5p, hsa-miR-6810-5p, hsa-miR-6811-5p, hsa-miR-6812-5p, hsa-miR-6813-5p, hsa-miR-6814-3p, hsa-miR-6814-5p, hsa-miR-6815-3p, hsa-miR-6816-5p, hsa-miR-6817-3p, hsa-miR-6818-5p, hsa-miR-6819-5p, hsa-miR-6820-5p, hsa-miR-6821-3p, hsa-miR-6822-5p, hsa-miR-6823-5p, hsa-miR-6824-3p, hsa-miR-6825-5p, hsa-miR-6826-5p, hsa-miR-6827-5p,
hsa-miR-6829-3p, hsa-miR-6829-5p, hsa-miR-6830-3p, hsa-miR-6831-5p, hsa-miR-6832-3p, hsa-miR-6832-5p, hsa-miR-6833-3p, hsa-miR-6833-5p, hsa-miR-6834-3p, hsa-miR-6834-5p, hsa-miR-6835-3p, hsa-miR-6835-5p, hsa-miR-6836-5p, hsa-miR-6837-3p, hsa-miR-6838-5p, hsa-miR-6840-3p, hsa-miR-6841-3p, hsa-miR-6842-5p, hsa-miR-6843-3p, hsa-miR-6845-5p, hsa-miR-6846-5p, hsa-miR-6847-5p, hsa-miR-6848-3p, hsa-miR-6848-5p, hsa-miR-6849-3p,
hsa-miR-6849-5p, hsa-miR-6850-3p, hsa-miR-6851-5p, hsa-miR-6852-3p, hsa-miR-6852-5p, hsa-miR-6853-5p, hsa-miR-6855-5p, hsa-miR-6856-5p, hsa-miR-6857-5p, hsa-miR-6858-3p, hsa-miR-6859-3p, hsa-miR-6859-5p, hsa-miR-6861-5p, hsa-miR-6864-5p, hsa-miR-6865-3p, hsa-miR-6867-3p, hsa-miR-6867-5p, hsa-miR-6868-3p, hsa-miR-6869-3p, hsa-miR-6870-3p, hsa-miR-6870-5p, hsa-miR-6871-3p, hsa-miR-6871-5p, hsa-miR-6872-5p, hsa-miR-6873-3p,
hsa-miR-6873-5p, hsa-miR-6874-5p, hsa-miR-6875-3p, hsa-miR-6875-5p, hsa-miR-6876-3p, hsa-miR-6876-5p, hsa-miR-6878-3p, hsa-miR-6878-5p, hsa-miR-6879-3p, hsa-miR-6879-5p, hsa-miR-6880-5p, hsa-miR-6881-3p, hsa-miR-6882-5p, hsa-miR-6883-5p, hsa-miR-6884-3p, hsa-miR-6884-5p, hsa-miR-6885-3p, hsa-miR-6885-5p, hsa-miR-6886-3p, hsa-miR-6887-5p, hsa-miR-6888-5p, hsa-miR-6890-3p, hsa-miR-6890-5p, hsa-miR-6891-3p, hsa-miR-6891-5p,
hsa-miR-6894-3p, hsa-miR-7-1-3p, hsa-miR-7-2-3p, hsa-miR-7-5p, hsa-miR-708-5p, hsa-miR-7106-5p, hsa-miR-7107-5p, hsa-miR-7108-3p, hsa-miR-7108-5p, hsa-miR-7109-3p, hsa-miR-7109-5p, hsa-miR-711, hsa-miR-7110-3p, hsa-miR-7110-5p, hsa-miR-7111-3p, hsa-miR-7111-5p, hsa-miR-7112-3p, hsa-miR-7112-5p, hsa-miR-7113-3p, hsa-miR-7114-3p, hsa-miR-7150, hsa-miR-7151-3p, hsa-miR-7156-3p, hsa-miR-7157-5p, hsa-miR-7158-3p,
hsa-miR-7158-5p, hsa-miR-7159-5p, hsa-miR-7160-3p, hsa-miR-7161-5p, hsa-miR-7162-3p, hsa-miR-744-3p, hsa-miR-744-5p, hsa-miR-7515, hsa-miR-758-3p, hsa-miR-758-5p, hsa-miR-759, hsa-miR-761, hsa-miR-762, hsa-miR-765, hsa-miR-766-3p, hsa-miR-766-5p, hsa-miR-767-5p, hsa-miR-769-5p, hsa-miR-770-5p, hsa-miR-7703, hsa-miR-7705, hsa-miR-7706, hsa-miR-7843-3p, hsa-miR-7843-5p, hsa-miR-7844-5p,
hsa-miR-7845-5p, hsa-miR-7847-3p, hsa-miR-7849-3p, hsa-miR-7850-5p, hsa-miR-7853-5p, hsa-miR-7973, hsa-miR-7977, hsa-miR-8054, hsa-miR-8055, hsa-miR-8056, hsa-miR-8061, hsa-miR-8063, hsa-miR-8065, hsa-miR-8066, hsa-miR-8067, hsa-miR-8068, hsa-miR-8069, hsa-miR-8071, hsa-miR-8073, hsa-miR-8080, hsa-miR-8081, hsa-miR-8084, hsa-miR-8085, hsa-miR-8089, hsa-miR-8485,
hsa-miR-873-3p, hsa-miR-873-5p, hsa-miR-875-3p, hsa-miR-876-3p, hsa-miR-877-3p, hsa-miR-885-3p, hsa-miR-885-5p, hsa-miR-887-3p, hsa-miR-887-5p, hsa-miR-891b, hsa-miR-892a, hsa-miR-892b, hsa-miR-892c-3p, hsa-miR-9-3p, hsa-miR-9-5p, hsa-miR-920, hsa-miR-922, hsa-miR-92a-1-5p, hsa-miR-92a-2-5p, hsa-miR-92a-3p, hsa-miR-92b-3p, hsa-miR-93-5p, hsa-miR-935, hsa-miR-936, hsa-miR-937-5p,
hsa-miR-938, hsa-miR-939-3p, hsa-miR-939-5p, hsa-miR-940, hsa-miR-942-5p, hsa-miR-943, hsa-miR-944, hsa-miR-95-3p, hsa-miR-95-5p, hsa-miR-9500, hsa-miR-96-5p, hsa-miR-98-3p, hsa-miR-98-5p, hsa-miR-99a-5p, hsa-miR-99b-5p

microRNA set: transcription repressor complex (GO:0017053)
